intermediate stratum of r2Lim
Mus musculus, Enrichr library Allen Brain Atlas

Set type: genes expressed above or below the brain average in a brain structure
Resource: http://www.brain-map.org/

Up-regulated or higher (301):
Abca1 Abraxas2 Adamts14 Adamts3 Ak8 Akap14 Aktip Ankrd35 Anks1 Anxa2 Anxa4 Ap1g2 Atg2a Atp5pf Bche Bcl2 Bcl2l13 Best1 C16ORF54 C18ORF8 C19ORF81 C2ORF42 C3ORF30 C7ORF49 C7ORF55
C9orf72 Ca1 Cacybp Calcb Capn2 Caprin2 Casp14 Cast Cat Cbfb Ccdc110 Cd151 Cd55 Cda Cdk1 Cdkn3 Cdv3 Cdx4 Cep152 Cfl2 Chodl Chpf Cidec Cisd3 Clpb
Cltb Cmc1 Col14a1 Coq10a Crebl2 Crygn Crygs Gip Cthrc1 Ctsw Cyp39a1 Dach2 Dbh Dcaf15 Ddx51 Ddx52 Dffa Dipk1a Dlgap5 Dmgdh Dmp1 Dnai7 Dnpep Dock11 Dqx1
Eef1akmt2 Eif1ax Ell3 Elmod2 Entpd3 Eral1 Esyt1 Evpl Exoc2 Fam8a1 Fbxl18 Fbxw10 Fes Fkbp11 Flt4 Fmo3 Fyttd1 Gem Gga3 Gimap1-gimap5 Gjb5 Glra4 Glyat Golim4 Gorab
Gpr180 Gpr45 Gpr75 Gpsm1 Grap Gsdmd Gsdme Gstm3 Gsr H1f3 Hadha Hars1 Has3 Hccs Hddc2 Hibch Iah1 Idi1 Ighmbp2 Igsf10 Ing3 Ipo11 Irag1 Itga9 Itm2a
Itpr3 Jak1 Kcnj1 Kcnj14 Kcnrg Kdm2b KIAA1407 Kif12 Klk14 Klrg1 Krt13 Larp4 Layn Letm2 Lgals2 LOC100130301 LOC101928991 Lpcat2 Lrba Lrrc26 Lrrc27 M6pr Mak16 Maoa Mcam
Med4 Mep1b Metap1 Mrpl18 Mrpl22 Msh2 Msn Mtap Muc5b Mvk Nbas Ncf1 Neurod4 Nfkbib Nhlrc1 Nhs Nif3l1 Ninj1 Nipbl Nog Nsmaf Or4b1 Orai1 Ostf1 Ovch2
Ovgp1 P2rx5 P2rx6 P2ry2 Pacrg Pappa Paqr7 Pard3b Pard6a Parva Pcyt1a Pde12 Phip Pkn3 Plekha8 Plin5 Pls1 Rpa2 Ppig Ppl Prdx2 Psmd5 Pstpip1 Ptger2 Tns1
Rab8a Rac3 Ramac Rassf10 Rassf6 Rbak Rcl1 Recql5 Rel Retsat Rhbdd3 Rassf4 Rinl Rpain Rpgrip1l Rpp30 Rprd2 Rwdd1 S100b Sacm1l Sarm1 Scamp1 Scgb3a1 Senp5 Sftpc
Shcbp1 Shisal2b Siae Skap2 Slbp Slc10a4 Slc18a3 Slc25a30 Slc28a3 Slc29a2 Slc35f2 Slc41a2 Slc4a9 Slc5a7 Slc6a2 Slc9d1 Spdya Spr Stat2 Stk31 Stk32a Supv3l1 Surf2 Sync Syt15
Tab3 Me1 Telo2 Thrsp Timm10 Timm8a1 Tm2d1 Tmem121 Tmem126b Tmem207 Tmem43 Tmem62 Tmem80 Tmem86b Tmigd1 Tnfaip3 Tnk2 Lcp1 TPD52L3 Trex2 Trim42 Trim72 Tsen2 Tspan12 Ttk
Ttc23l Ttc36 Ttc9c Ube2v2 Ublcp1 Ubr1 Ufd1 Upp2 Usp6nl Uts2 Vezf1 Vsx1 Xk Yars1 Yeats2 Zcrb1 Zdhhc3 Zfand2a Zfp30 Zfp354b Zfp592 Zfp654 Zmym1 ZNF420 ZNF449
ZNF454

Down-regulated or lower (300):
1700024G13Rik, Abhd15, Actl7b, Acvr1c, Acvr2b, Adam29, Adamts15, Adh4, Adra2b, Agap2, Aif1, Alg3, Ankrd34a, Ap1s3, Apobec4, Aqr, Arg1, Arl4a, Asb2, Atf5, B4galt4, Bex4, Bmp2, Boll, Bsx,
C11ORF91, C17ORF104, C1qb, C1qtnf2, C21ORF62, C3ar1, C8ORF74, Cabp5, Cabyr, Calb1, Camk2a, Cbx7, Ccdc27, Ccdc63, Ccnd1, Ccr8, Cd300e, Cdc25c, Cdh1, Cdk5, Cfb, Cndp1, Cnksr2, Cntln, Col22a1,
Crabp2, Crip1, Crls1, Cst11, Cul7, Cxcl14, Cxcr4, Cybb, Cyp17a1, CYP21A2, D2hgdh, Dapk2, Dennd10, Dhtkd1, Hrh2, Dlk2, Dmbt1, Dnajb13, Dnase1, Drc11, Efcab6, Efna2, En2, Ephx3, Epor,
Eps8l2, Eps8l3, Epsti1, Ercc6l, Ercc8, Exoc6, Fam110d, Fancl, Fbxo17, Fcer1g, Fcgbp, Fjx1, Fos, Foxa1, Foxg1, Foxj2, Foxl1, Fras1, Frmd6, Fshr, Fzd3, Gabra4, Galnt14, Gldc, Gnat2,
Gng10, Gpr132, Gpr142, Gpr15, Gpr26, Gpr33, Gpx8, Gsc2, H2ac15, H2bc7, Hacd4, Haus4, Hnf1a, Hpx, Hscb, Hspa12b, Hspa1l, Id2, Igfbp5, Igsf8, Il16, Il22ra1, Ing5, Irf7, Islr,
Itga1, Itgam, Kcnf1, Kcng3, Kcnj2, Kdm6a, KIAA1804, KIAA2022, Kif26a, KIF4A, Klf4, Klhl3, Krt40, Lama4, Lamp3, Lhfpl2, Lhx2, Lif, Lims2, Lipg, LOC100129924, LOC100132146, Lrrc38, Lrrk2, Lrtm1,
Lypd6, Lysmd3, Magee2, Mageh1, Marcksl1, Marveld1, Mef2c, Mei1, Mettl22, Mfge8, Mfsd2b, Mki67, Mmp21, Mpig6b, Mpzl1, Mpzl3, MRGPRX4, Mybpc2, Mycbpap, Myod1, Myom3, Nat8b-ps, Nccrp1, Ncor1, Nek8,
Neurl2, Nlrc4, Nlrp12, Npas2, Npy2r, Nt5c2, Nt5dc3, Ntsr1, Nupr1, Nxph2, Opn3, Or10j5, Or13j1, OR1I1, Or2c1, Or2t1, Or5i1, Or6a2, Osbpl1a, Osgep, Osr1, P2ry1, Pard6g, Pcdhga10, Pcdhga12,
Pcdhga7, Pcsk4, Pheta2, Plk5, Plxnc1, Pnliprp2, Pof1b, Polq, Prox1, Psme1, Ptprt, Rab34, Rad9b, Rangrf, Rasl11a, Rassf1, Rbm39, Rbm44, Rfx6, Rgl3, Rhbg, Ripk4, Rnase12, Rnf169, Rnf2,
Rnft2, Rtn4rl1, Samd5, Cd36, Sectm1b, Sell, Sema4c, Senp1, Serpinb11, Setbp1, Sh3yl1, Shisa2, Slc10a1, Slc12a4, Slc1a3, Slc22a2, Slc26a3, Slc39a1, Slc46a2, Slc66a1, Slc66a2, Slc6a3, Slco2a1, SLCO6A1, Slurp1,
Smagp, Smtn, Smtnl2, Snai2, Snta1, Snx33, Spmap2l, Srpx, St14, Stag3, Susd5, Syt8, Taf12, Tas2r142-ps5, Tceanc, Terb1, Tfap2d, Ticam1, Tinag, Tlr9, Tm9sf1, TMEM110-MUSTN1, Tmem119, Tmem154, Tmem95,
Tom1l1, Trem1, Trip13, Trpm1, Tsga13, Ucp1, Uggt2, Ulbp1, Unc5d, Unk, Vangl1, Vax1, Wdr38, Wt1, Xbp1, Xrcc2, Zan, Zdhhc11, Zdhhc12, Zfp354a, Zfp667, Zfp865, ZNF616, ZNF726, Zp2
